# Spontaneous hematomas

Organism: Homo sapiens
Source: DisGeNET, all sources
Class: Disease or Syndrome

Score 0.1 to 0.3 (33):
- ACVRL1 (activin A receptor like type 1)
- ATP7A (ATPase copper transporting alpha)
- ENG (endoglin)
- F10 (coagulation factor X)
- F13A1 (coagulation factor XIII A chain)
- F13B (coagulation factor XIII B chain)
- GDF2 (growth differentiation factor 2)
- GP1BA (glycoprotein Ib platelet subunit alpha)
- GP1BB (glycoprotein Ib platelet subunit beta)
- GP9 (glycoprotein IX platelet)
- ITGA2 (integrin subunit alpha 2)
- ITGA2B (integrin subunit alpha 2b)
- ITGB3 (integrin subunit beta 3)
- SMAD4 (SMAD family member 4)
- MT-CO1 (mitochondrially encoded cytochrome c oxidase I)
- MT-CO2 (mitochondrially encoded cytochrome c oxidase II)
- MT-CO3 (mitochondrially encoded cytochrome c oxidase III)
- MT-ND1 (mitochondrially encoded NADH dehydrogenase 1)
- MT-ND4 (mitochondrially encoded NADH dehydrogenase 4)
- MT-ND5 (mitochondrially encoded NADH dehydrogenase 5)
- MT-ND6 (mitochondrially encoded NADH dehydrogenase 6)
- MT-TF (mitochondrially encoded tRNA phenylalanine)
- MT-TH (mitochondrially encoded tRNA histidine)
- MT-TL1 (mitochondrially encoded tRNA leucine 1 (UUA/G))
- MT-TQ (mitochondrially encoded tRNA glutamine)
- MT-TS1 (mitochondrially encoded tRNA serine 1 (UCN))
- MT-TS2 (mitochondrially encoded tRNA serine 2 (AGU/C))
- MT-TW (mitochondrially encoded tRNA tryptophan)
- PRKACG (protein kinase cAMP-activated catalytic subunit gamma)
- WAS (WASP actin nucleation promoting factor)
- WIPF1 (WAS/WASL interacting protein family member 1)
- COG8 (component of oligomeric golgi complex 8)
- CD109 (CD109 molecule)

UMLS: C1697453
